Gene set: Lung Neoplasms
Species: Homo sapiens
Database: Harmonizome dataset dbGAP Gene-Trait Associations
Set type: trait
Association: gene-trait associations curated from genetic association studies
Measurement: genetic association by data aggregation from genome-wide association and other genetic association studies

Genes (12):
CHRNA3, TERT, HYKK, TP63, MTMR3, BAG6, CLPTM1L, ACTA2, TGM5, RBMS3, GPC5, IL1RAP
